Organism: Homo sapiens
Source: Harmonizome
Phenotype-causing gene mutations of human phenotypes from disease knowledgebases

poor fine motor coordination: FMR1, NDN, PDHX, SNRPN
peripheral arterial stenosis: ELN
episodic ketoacidosis: ACAT1, OXCT1
  Intermittent episodes of ketoacidosis. (Human Phenotype Ontology, HP_0005974)
pancreatic hyperplasia: CDKN1C, H19, KCNQ1OT1, NSD1
  Hyperplasia of the pancreas. (Human Phenotype Ontology, HP_0006277)
decreased serum ceruloplasmin: SLC33A1
  A kind of Abnormality of copper homeostasis related to a decreased concentration of ceruloplasmin in the blood. (Human Phenotype Ontology, HP_0010837)
septic arthritis: BTK
  An arthritis that involves infection by a pathogen located_in joint. (Human Disease Ontology, DOID_813)
short columella: ALX3, KCTD1, KDM6A, NAA10
  Reduced distance from the anterior border of the naris to the subnasale. (Human Phenotype Ontology, HP_0002000)
abnormality of the musculature of the thorax: LMX1B, SALL4
  A disease or lesion affecting the muscles of the thorax. (Human Phenotype Ontology, HP_0009131)
thyroid defect in oxidation and organification of iodide: TPO
distal symphalangism (hands): IHH, NOG, TFAP2B
  The term distal symphalangism refers to a bony fusion of the distal and middle phalanges of the digits of the hand, in other words the distal interphalangeal joint (DIJ) is missing which can be seen either on x-rays or as an absence of the distal interphalangeal finger creases. (Human Phenotype Ontology, HP_0001204)
sclerosis of distal finger phalanx: TRPS1
  An elevation in bone density in one or more distal phalanges of the fingers. Sclerosis is normally detected on a radiograph as an area of increased opacity. (Human Phenotype Ontology, HP_0100915)
alveolar ridge cleft: EIF4A3
  A gap (cleft) affecting one of the alveolar ridges. (Human Phenotype Ontology, HP_0010289)
abnormality of cysteine metabolism: CTNS, SLC3A1, SLC7A9
  An abnormality of a cysteine metabolic process. (Human Phenotype Ontology, HP_0010918)
contractures of the large joints: CLIC2
abnormal iron deposition in mitochondria: ISCU
sutural cataract: CRYBA1, CRYBB2, NHS, SEC23A
  A type of congenital cataract in which the opacity follows the anterior or posterior Y suture. (Human Phenotype Ontology, HP_0010695)
abnormality of tibial epiphyses: COL11A1
absent distal phalanges: NOG, TGFBR2
  Aplasia (absence) of the distal phalanges. (Human Phenotype Ontology, HP_0005807)
neuronal loss in basal ganglia: VRK1
  A reduction in the number of nerve cells in the basal ganglia. (Human Phenotype Ontology, HP_0200147)
duplication of the proximal phalanx of the hallux: RAB23
  Partial or complete duplication of the proximal phalanx of big toe. (Human Phenotype Ontology, HP_0010093)
abnormality of the alternate complement pathway: CFH, CFP
intraalveolar nodular calcifications: SLC34A2
combined hyperlipidemia: LPL
secundum atrial septal defect: GATA6, MYH6, NF1, NKX2-5, PTF1A
  A kind of atrial septum defect arising from an enlarged foramen ovale, inadequate growth of the septum secundum, or excessive absorption of the septum primum. (Human Phenotype Ontology, HP_0001684)
impaired horizontal smooth pursuit: ATXN1, ATXN2, ATXN3, EEF2, POLR3B, STXBP1
  An abnormality of ocular smooth pursuit characterized by an impairment of the ability to track horizontally moving objects. (Human Phenotype Ontology, HP_0001151)
facial erythema: AIP, MBTPS2, SAT1
  Redness of the skin of the face, caused by hyperemia of the capillaries in the lower layers of the skin. (Human Phenotype Ontology, HP_0001041)
fusion of middle ear ossicles: TFAP2A
  Bony fusion of malleus, incus, and stapes. (Human Phenotype Ontology, HP_0005473)
hand clenching: DST, MOGS, TPM2
  An abnormal hand posture in which the hands are clenched to fists. All digits held completely flexed at the metacarpophalangeal and interphalangeal joints. (Human Phenotype Ontology, HP_0001188)
aplasia/hypoplasia of the colon: ACTG2, GATA6, GUCY2C, SOX10
  Congenital absence or underdevelopment of the colon. (Human Phenotype Ontology, HP_0100811)
macrocytic dyserythropoietic anemia: CDAN1

Collection: HPO Gene-Disease Associations
